# Microautophagy

Organism: Homo sapiens
Source: miEAA, miRPathDB Reactome mature

microRNAs (1):
hsa-miR-3064-3p
